GO term: protein K29-linked deubiquitination
Species: Mus musculus
Database: Gene Ontology annotations
Description: A protein deubiquitination process in which a K29-linked ubiquitin chain, i.e. a polymer of ubiquitin formed by linkages between lysine residues at position 29 of the ubiquitin monomers, is removed from a protein.
Identifier: GO:0035523
Synonyms: protein K29-linked deubiquitinylation; protein K29-linked deubiquitylation
Parent terms: is a protein deubiquitination
Aspect: biological process
Evidence codes: IEA electronic annotation; ISO sequence orthology; ISS sequence or structural similarity

Genes annotated directly (4):
- Otud6a (OTU domain containing 6A): involved in, ISS; IEA; ISO
- Usp13 (ubiquitin specific peptidase 13 (isopeptidase T-3)): acts upstream of or within, ISO PMID:26280536
- Yod1 (YOD1 deubiquitinase): involved in, ISS; IEA; ISO
- Zranb1 (zinc finger, RAN-binding domain containing 1): involved in, ISS; IEA; ISO
